# main olfactory bulb olfactory nerve layer

Organism: Mus musculus
Source: Alliance of Genome Resources curated wild-type expression
Aspect: anatomical structure

Genes expressed here (113):
- Mmd2 (monocyte to macrophage differentiation-associated 2): (TS24, RNA in situ) PMID:32857879
- Ncam1 (neural cell adhesion molecule 1): (TS23, immunohistochemistry) PMID:18570250; (TS23, immunohistochemistry) PMID:17278136; 7 more
- Npy (neuropeptide Y): (TS24, immunohistochemistry) PMID:23862023; (TS24, RNA in situ) PMID:32857879; 1 more
- Gap43 (growth associated protein 43): (TS25, immunohistochemistry) PMID:24040182; (TS28, immunohistochemistry) PMID:24040182; 1 more
- Plp1 (proteolipid protein (myelin) 1): (TS22, RNA in situ) PMID:7869079; (TS25, RNA in situ) PMID:7869079; 2 more
- Trp53 (transformation related protein 53): (TS23, RNA in situ) PMID:21194568
- Zbtb20 (zinc finger and BTB domain containing 20): (TS23, RNA in situ) PMID:21194568; (TS26, RNA in situ) PMID:21194568; 1 more
- Heyl (hairy/enhancer-of-split related with YRPW motif-like): (TS22, RNA in situ) PMID:32857879; (TS24, RNA in situ) PMID:32857879; 1 more
- Hip1r (huntingtin interacting protein 1 related): (TS23, RNA in situ) PMID:24712472; (TS25, RNA in situ) PMID:24712472
- Sox10 (SRY (sex determining region Y)-box 10): (TS24, immunohistochemistry) PMID:32857879; (TS24, immunohistochemistry) PMID:30256452; 4 more
- Ptn (pleiotrophin): (TS24, RNA in situ) PMID:32857879
- Hmgb2 (high mobility group box 2): (TS23, RNA in situ) PMID:21194568
- Mybbp1a (MYB binding protein (P160) 1a): (TS23, RNA in situ) PMID:21194568
- Nr2e1 (nuclear receptor subfamily 2, group E, member 1): (TS26, RNA in situ) PMID:21194568; (TS23, RNA in situ) PMID:21194568
- Nfia (nuclear factor I/A): (TS28, immunohistochemistry) PMID:22886731
- Adcy3 (adenylate cyclase 3): (TS28, immunohistochemistry) PMID:28122017
- Neurog1 (neurogenin 1): (TS23, RNA in situ) PMID:21194568
- Nsd2 (nuclear receptor binding SET domain protein 2): (TS23, RNA in situ) PMID:21194568; (TS26, RNA in situ) PMID:21194568
- E2f5 (E2F transcription factor 5): (TS23, RNA in situ) PMID:21194568
- Cdk4 (cyclin dependent kinase 4): (TS23, RNA in situ) PMID:21194568
- Mki67 (antigen identified by monoclonal antibody Ki 67): (TS26, RNA in situ) PMID:21194568; (TS23, RNA in situ) PMID:21194568
- Hmgb3 (high mobility group box 3): (TS23, RNA in situ) PMID:21194568
- Frzb (frizzled-related protein): (TS22, RNA in situ) PMID:30256452; (TS24, RNA in situ) PMID:32857879; 1 more
- Sema3a (sema domain, immunoglobulin domain (Ig), short basic domain, secreted, (semaphorin) 3A): (TS23, RNA in situ) PMID:11027230
- Tmpo (thymopoietin): (TS23, RNA in situ) PMID:21194568
- Nrg3 (neuregulin 3): (TS28, RT-PCR) PMID:16488402; (TS27, RT-PCR) PMID:16488402; 1 more
- Ppfia1 (protein tyrosine phosphatase, receptor type, f polypeptide (PTPRF), interacting protein (liprin), alpha 1): (TS28, immunohistochemistry) PMID:21618221
- Ptgds (prostaglandin D2 synthase (brain)): (TS24, RNA in situ) PMID:32857879
- Ssbp3 (single-stranded DNA binding protein 3): (TS23, RNA in situ) PMID:21194568
- Hey2 (hairy/enhancer-of-split related with YRPW motif 2): (TS24, RNA in situ) PMID:32857879; (TS22, RNA in situ) PMID:32857879
- Or10a4 (olfactory receptor family 10 subfamily A member 4): (TS26, knock-in reporter) PMID:15728829
- Gli2 (GLI-Kruppel family member GLI2): (TS26, RNA in situ) PMID:21194568
- Ptprz1 (protein tyrosine phosphatase receptor type Z, polypeptide 1): (TS24, RNA in situ) PMID:32857879
- Or8a1b (olfactory receptor family 8 subfamily A member 1B): (TS28, knock-in reporter) PMID:15728829
- Adgrg1 (adhesion G protein-coupled receptor G1): (TS24, RNA in situ) PMID:32857879
- Bmpr1a (bone morphogenetic protein receptor, type 1A): (TS23, RNA in situ) PMID:21194568
- Or6a2 (olfactory receptor family 6 subfamily A member 2): (TS28, knock-in reporter) PMID:15728829
- Nrp1 (neuropilin 1): (TS27, immunohistochemistry) PMID:11027230; (TS23, immunohistochemistry) PMID:11027230
- Dpysl3 (dihydropyrimidinase-like 3): (TS24, RNA in situ) PMID:32857879
- Nrg1 (neuregulin 1): (TS28, RT-PCR) PMID:16488402; (TS27, RT-PCR) PMID:16488402; 1 more
- Ntf3 (neurotrophin 3): (TS28, knock-in reporter) PMID:12815759
- Vtn (vitronectin): (TS24, RNA in situ) PMID:32857879
- Zfp410 (zinc finger protein 410): (TS23, RNA in situ) PMID:21194568
- E2f1 (E2F transcription factor 1): (TS23, RNA in situ) PMID:21194568
- Foxm1 (forkhead box M1): (TS23, RNA in situ) PMID:21194568
- Robo2 (roundabout guidance receptor 2): (TS23, immunohistochemistry) PMID:20723208
- Mycbp (MYC binding protein): (TS23, RNA in situ) PMID:21194568
- Hes6 (hairy and enhancer of split 6): (TS23, RNA in situ) PMID:21194568
- Cdh3 (cadherin 3): (TS27, RNA in situ) PMID:17278136; (TS28, RNA in situ) PMID:17278136; 2 more
- Fyn (Fyn proto-oncogene, Src family tyrosine kinase): (TS24, RNA in situ) PMID:32857879
- Clca3a1 (chloride channel accessory 3A1): (TS28, RNA in situ) PMID:19210762
- Orc2 (origin recognition complex, subunit 2): (TS23, RNA in situ) PMID:21194568
- Nkd2 (naked cuticle 2): (TS24, RNA in situ) PMID:32857879
- Plagl2 (pleiomorphic adenoma gene-like 2): (TS23, RNA in situ) PMID:21194568
- Dnmt3a (DNA methyltransferase 3A): (TS23, RNA in situ) PMID:21194568
- Tubb3 (tubulin, beta 3 class III): (TS27, immunohistochemistry) PMID:26441494; (TS24, immunohistochemistry) PMID:30256452; 2 more
- Kif26a (kinesin family member 26A): (TS28, RNA in situ) PMID:41360914
- Cntn1 (contactin 1): (TS24, RNA in situ) PMID:32857879
- Wif1 (Wnt inhibitory factor 1): (TS22, RNA in situ) PMID:32857879; (TS24, RNA in situ) PMID:32857879
- Clca3b (chloride channel accessory 3B): (TS28, RNA in situ) PMID:19210762
- Epha5 (Eph receptor A5): (TS28, knock-in reporter) PMID:19326470
- Bmpr1b (bone morphogenetic protein receptor, type 1B): (TS23, RNA in situ) PMID:21194568
- Erbb3 (erb-b2 receptor tyrosine kinase 3): (TS26, western) PMID:16488402; (TS28, RT-PCR) PMID:16488402; 4 more
- Tardbp (TAR DNA binding protein): (TS23, RNA in situ) PMID:21194568
- Hspg2 (perlecan (heparan sulfate proteoglycan 2)): (TS27, immunohistochemistry) PMID:18570250
- Erbb2 (erb-b2 receptor tyrosine kinase 2): (TS28, western) PMID:16488402; (TS28, RT-PCR) PMID:16488402; 2 more
- Tfdp2 (transcription factor Dp 2): (TS23, RNA in situ) PMID:21194568
- Emx1 (empty spiracles homeobox 1): (TS24, immunohistochemistry) PMID:8843394; (TS28, immunohistochemistry) PMID:8843394
- S100b (S100 protein, beta polypeptide, neural): (TS24, immunohistochemistry) PMID:23862023
- Dek (DEK proto-oncogene): (TS23, RNA in situ) PMID:21194568
- Kirrel1 (kirre like nephrin family adhesion molecule 1): (TS28, immunohistochemistry) PMID:16874800
- Fabp7 (fatty acid binding protein 7, brain): (TS24, immunohistochemistry) PMID:30256452; (TS24, immunohistochemistry) PMID:23862023; 1 more
- Tcf7l1 (transcription factor 7 like 1 (T cell specific, HMG box)): (TS23, RNA in situ) PMID:21194568
- Polr1c (polymerase (RNA) I polypeptide C): (TS23, RNA in situ) PMID:21194568
- Sox9 (SRY (sex determining region Y)-box 9): (TS23, RNA in situ) PMID:21194568
- E2f7 (E2F transcription factor 7): (TS23, RNA in situ) PMID:21194568
- Tnfrsf19 (tumor necrosis factor receptor superfamily, member 19): (TS28, immunohistochemistry) PMID:17278136
- Egfr (epidermal growth factor receptor): (TS28, RT-PCR) PMID:16488402; (TS28, western) PMID:16488402; 2 more
- Trim28 (tripartite motif-containing 28): (TS23, RNA in situ) PMID:21194568
- Id4 (inhibitor of DNA binding 4): (TS23, RNA in situ) PMID:21194568
- Kirrel3 (kirre like nephrin family adhesion molecule 3): (TS28, immunohistochemistry) PMID:16874800
- Ncam2 (neural cell adhesion molecule 2): (TS27, immunohistochemistry) PMID:11027230
- Limd1 (LIM domains containing 1): (TS23, RNA in situ) PMID:21194568
- E2f6 (E2F transcription factor 6): (TS23, RNA in situ) PMID:21194568
- Cdh11 (cadherin 11): (TS23, immunohistochemistry) PMID:17278136; (TS27, RNA in situ) PMID:17278136; 3 more
- Pax6 (paired box 6): (TS23, RNA in situ) PMID:21194568
- Nrg2 (neuregulin 2): (TS26, RT-PCR) PMID:16488402; (TS28, RT-PCR) PMID:16488402; 1 more
- Tdp2 (tyrosyl-DNA phosphodiesterase 2): (TS23, RNA in situ) PMID:21194568
- Lypd6 (LY6/PLAUR domain containing 6): (TS24, RNA in situ) PMID:32857879
- Mcm2 (minichromosome maintenance complex component 2): (TS23, RNA in situ) PMID:21194568
- Nr2f1 (nuclear receptor subfamily 2, group F, member 1): (TS23, RNA in situ) PMID:21194568
- Rbl1 (RB transcriptional corepressor like 1): (TS23, RNA in situ) PMID:21194568
- Sema6a (sema domain, transmembrane domain (TM), and cytoplasmic domain, (semaphorin) 6A): (TS24, RNA in situ) PMID:32857879
- Foxo1 (forkhead box O1): (TS26, RNA in situ) PMID:21194568; (TS23, RNA in situ) PMID:21194568
- Ngfr (nerve growth factor receptor (TNFR superfamily, member 16)): (TS28, immunohistochemistry) PMID:17278136; (TS27, immunohistochemistry) PMID:18570250; 3 more
- Notch1 (notch 1): (TS23, RNA in situ) PMID:21194568
- Nes (nestin): (TS23, RNA in situ) PMID:21194568
- Ncan (neurocan): (TS28, immunohistochemistry) PMID:10861539
- Rap1gap2 (RAP1 GTPase activating protein 2): (TS28, immunohistochemistry) PMID:22732430; (TS27, immunohistochemistry) PMID:22732430
- Pcna (proliferating cell nuclear antigen): (TS23, RNA in situ) PMID:21194568
- Vim (vimentin): (TS23, RNA in situ) PMID:21194568
- Hes5 (hes family bHLH transcription factor 5): (TS23, RNA in situ) PMID:32857879; (TS22, RNA in situ) PMID:32857879
- Omp (olfactory marker protein): (TS27, immunohistochemistry) PMID:20881139; (TS27, immunohistochemistry) PMID:26441494; 5 more
- Col28a1 (collagen, type XXVIII, alpha 1): (TS28, immunohistochemistry) PMID:20830809
- Cdk2 (cyclin dependent kinase 2): (TS23, RNA in situ) PMID:21194568
- Prss56 (serine protease 56): (TS24, RNA in situ) PMID:32857879
- Eva1c (eva-1 homolog C): (TS28, immunohistochemistry) PMID:24040182; (TS27, immunohistochemistry) PMID:24040182; 2 more
- Atf7ip (activating transcription factor 7 interacting protein): (TS23, RNA in situ) PMID:21194568
- Tfap2b (transcription factor AP-2 beta): (TS23, RNA in situ) PMID:21194568
- Gabpa (GA repeat binding protein, alpha): (TS23, RNA in situ) PMID:21194568
- Alx3 (aristaless-like homeobox 3): (TS24, RNA in situ) PMID:32857879
- Sox5 (SRY (sex determining region Y)-box 5): (TS24, RNA in situ) PMID:32857879
- Nell2 (NEL-like 2): (TS24, RNA in situ) PMID:32857879

Identifier: EMAPA:35614
Parent terms: is a main olfactory bulb layer
